Set: superficial stratum of r9Lim
Species: Mus musculus (genes given as human orthologs)
Database: Harmonizome dataset Allen Brain Atlas Adult Mouse Brain Tissue Gene Expression Profiles
Set type: tissue
Association: gene-tissue associations by differential expression of gene across tissues
Measurement: gene expression by in situ hybridization

High expression (1596):
GBA2, AAAS, SMIM20, SMARCA2, CHRNA10, DCAF15, SIT1, PSMB9, NAALADL1, IL21R, CDKL4, MTIF3, PRKDC, TMEM231, C18ORF21, OR11A1, CCDC68, CD22, PCYOX1L, LMLN, LYSMD1, PHRF1, TMPRSS5, GMNN, WWC2,
MRC1, ZMAT1, ELOVL2, CPNE1, CHST4, RGS6, SUDS3, LRP3, E4F1, HARS1, KAT2B, GNPDA1, KLRG2, IL15RA, ITGAX, AANAT, UBXN11, CLUH, MYH13, ADAD1, NRG2, TAF1B, ARPC1B, LSM1, SIAH1,
MFSD8, ZDHHC6, RHOF, HMGCLL1, CHPF, CD68, GUCY2D, UGT8, ADAMTS3, YWHAZ, TSEN54, P2RX3, PRRG2, CAPN1, ZNF519, XKR9, CERS3, PKD1L3, THEM5, MYO1G, EIF5B, PRSS41, ZNF511, TFRC, MAP3K9,
CSPG4, EHMT2, DAND5, ZNF446, ISG20, ZCCHC2, OOSP2, STPG3, GPR22, SNX13, ASB6, OTUD6B, BABAM2, RAB32, SCFD1, KEL, TRAPPC2L, TM2D1, SGCA, TAS2R1, TJAP1, POGLUT1, AGPS, C5orf63, BBS7,
EIF4B, TVP23A, TNNI1, SFR1, INSR, NOL7, ARL14EP, RFC1, PRDM4, PLS1, RRP12, TTC9, TAT, SH3BGRL, C1QTNF12, CCDC185, MRPL10, NOD1, ZNF420, MVB12B, ASAP2, SLC24A1, GRPEL2, ZAR1, GPR18,
GSC, ANAPC1, SLC2A6, RNF168, PFN3, ARL6IP6, ASPG, DCUN1D4, CPN2, ATP23, URB2, RARRES1, ZBTB41, BTF3L4, PIGO, ATOSB, CENPL, ADPRM, PIP4P2, TAOK3, UNC5B, SLC4A9, ADH5, PDLIM2, SLC11A2,
TFAP2A, RNF223, JAKMIP2, FRMD5, PTK6, NKRF, DYNLT2B, FAM169A, MPLKIP, GFOD2, HIKESHI, NT5DC1, BRAT1, FBXO5, NR1H2, EMC6, RNF181, NARS1, PIK3CG, KPNA7, ARL5B, DIP2B, TBC1D2, TPX2, INKA1,
FARSA, QTRT2, ERAS, PPM1K, TXLNG, MARF1, NFE2L2, MSH2, ADAM9, PPP4R1, SULT6B1, TRMT10A, VTA1, LRRC3C, BBS2, GUCD1, SIAH2, GALR2, MOS, EPC2, TMEM230, AGFG2, CDYL2, JUND, MAT1A,
ACR, MRAP2, MSH4, NUAK1, SAMD10, SEPTIN14, MVB12A, HTRA3, ZNRF2, CBLIF, S100A5, TCF7L1, UROS, FFAR4, ARHGAP35, TPGS1, MIMS1, RSBN1L, NHSL1, C5orf47, FOXI1, XCR1, RGSL1, SOX13, CLINT1,
IL7, RAD52, BCL7B, CSDE1, MIA2, TUBD1, C3, AMN, RIN2, MMP15, ANXA10, ANGPTL2, CYP2R1, TASL, HECTD1, COMMD8, COPS3, ABCG1, MEPE, TNNI3, CDNF, MARVELD2, TFDP2, NEUROG3, CBX1,
RABGEF1, HEXIM2, CCDC121, SGPL1, ZNF444, LOC101928991, PRPF8, DUSP28, TMEM80, CMTM2, NSUN2, GREB1, SERTAD2, COL6A6, CUEDC2, AQP9, NUFIP2, PSTK, TMED6, OAS1, BCL9L, SEC14L4, CYP2U1, ZNF24, GADD45GIP1,
PCMTD1, GRIN1, GPR108, SIAH3, EHMT1, TMEM273, GNE, ATMIN, STBD1, PSAPL1, PLK4, METTL5, KLC2, BCAR1, WNT10B, TMC3, APOBR, DEFB116, CALU, ARL4C, FUT1, EFL1, ZSCAN22, SNRPB2, STXBP1,
LRRIQ3, RABEPK, MIDEAS, BCOR, HPD, LYNX1, MRPS35, KLHL21, WDR81, CEP192, DGAT1, MRPL51, MYBL2, SLC7A6, TAS1R1, RGL2, PIGX, HOXC13, PFKFB3, ADRA2C, IL33R, ERBB2, RUNDC1, TMEM267, RSL24D1,
RNF213, TSC2, TCEAL7, DHX38, NUP98, IGHMBP2, SPATA9, YWHAH, ZNF559-ZNF177, DRC7, PPARGC1B, ZNF174, NRF1, SEC16B, STAT2, IL1R2, BRCC3, CTCF, NINJ1, OR13G1, BBIP1, BCL2A1, HORMAD2, PPP1R3A, FASTK,
STK35, TGM4, CMAS, HSD17B7, ILRUN, CCDC198, PSMD7, PAPLN, GPHN, INIP, TOR1AIP2, CCR5, BATF2, UBTD1, ZBTB1, GJA3, PINX1, NOXRED1, S100A4, LAMTOR1, PDZD7, SDR16C5, P2RY10, ZNF8, PRIMPOL,
PFN2, GINS4, LIPE, KLHL24, ARHGEF10L, TC2N, ACACB, HPN, VAC14, PLAAT3, NDUFB10, NDUFA12, SCRN3, C21orf91, OSM, SEMA4A, OAZ2, ERBIN, PTGR1, SMAD6, DHRS3, RFT1, WDR5B, SETBP1, ZC3HAV1L,
ICAM4, ORC1, FGF21, SPIN4, LOC390937, AEN, LRPPRC, HS1BP3, NR1H3, GMFB, TOB2, DENR, SNTB2, RWDD4, UCKL1, TIMM21, TTI2, PRAM1, RIOK3, CFAP52, CPLANE2, CFAP299, CCDC32, GIP, RNF34,
TCIM, QRICH2, ZSWIM9, TRIM2, TRIM35, P2RY2, CAMKMT, UGP2, NBEAL2, TNK2, ARHGAP21, CALML5, APOBEC4, AGAP1, ZNF592, MME, MRPS10, STX2, DPEP3, TXLNA, MATN3, RSRC1, DLGAP5, MRPL52, SELENBP1,
SLC35A5, SYNJ2, GLI2, WNT1, MOGS, CDC20, OR2C1, PTRH1, SLC15A5, LHX4, NDUFB2, DYNLT1, PFDN2, CDX2, DDX27, UNC50, HERC6, IRX2, DNMT3A, TPP1, ITPR3, IKBKG, SPACA3, PRDM15, ARB2A,
GDPGP1, CDH7, CDCP2, SIPA1L2, IL17F, PTRHD1, MYC, LEMD3, CD79B, FFAR2, OR10V1, MAP4K4, FLNC, ZBTB12, CISD3, APOA4, UTP6, DNAJC27, TMEM218, HOXC10, OLIG3, ZIK1, PSMB3, CLSPN, FLVCR2,
WNT8B, MOAP1, CBFA2T3, MFSD6, PEX14, WDFY4, LOC101928220, NFX1, BORCS8, PTPN21, NKIRAS2, SNAP91, RAB3A, KBTBD3, PAQR3, ROMO1, KRT13, ATP5IF1, KIAA2013, ZFP90, ZNF707, APOO, IRF9, GPT, TUBB4A,
IRF2BP1, ESS2, NR6A1, ITFG2, ANKRD49, GRPR, DSE, ASIC5, FAM168B, SOWAHD, IL12RB1, DDX28, EXO5, KAZALD1, ZYX, SLC25A33, LIFR, IMMP2L, USP31, DOCK8, EVX1, RAP1GAP2, NOD2, TEX26, LCK,
PYGO2, TNFRSF13C, KLHL40, REEP4, CTHRC1, RAB7B, ZNF212, KHDC4, CLCN2, CTDNEP1, LCP2, SLC31A2, PRKCZ, MYBBP1A, B3GNT8, FDXACB1, ITPRIPL1, FBXW2, KCTD2, RAB40B, SLC6A14, GDAP1L1, SLC2A8, GSKIP, MYH14,
TEN1, IFTAP, TAS1R3, HSDL1, SLFN12L, SLC7A1, TMUB1, RAB22A, SULT1B1, DPF2, MTHFS, MRPS12, IKBKB, ZNF613, LEPROTL1, CYP26B1, RBCK1, TBPL1, SLC44A1, ZNF146, XPA, RIN3, HMX1, BDKRB2, TELO2,
AKAP7, HERC4, DNHD1, SHROOM2, NFATC2, FNDC11, JAG2, CRLF2, DCN, LPCAT2, SLC46A1, METTL24, CFAP300, ZBTB25, TMEM42, GABRA2, TLR1, YJU2B, ANKRD12, C4orf51, PLCD1, TIPRL, STIL, GNB3, TCEANC2,
ATP6V0E2, TAP1, BCL2L12, LRRC30, ADAMTS17, ZNF276, TRIM16, SMG9, POPDC3, NUB1, LIME1, FEZ2, SYT4, FTH1, ATP9B, PDILT, MRPL11, TRIM60, ARL14EPL, SLC38A12, TRMT1L, CIDEA, MAP3K12, PMS2, GPX2,
RPRD2, KRT73, SPPL2C, ETV3, A4GNT, INTS14, ZDHHC20, OLFML2B, FDXR, RPS19BP1, FBXO46, GSDMD, COPS7B, MBNL3, HOXC6, PSD4, TASP1, ECSIT, KIFC1, OSER1, PRSS56, CSTF1, HTRA4, ABCF2, OAZ1,
CCNA2, UBD, SLC27A2, ARHGEF19, RDH14, LATS1, NDUFS1, STAT1, NOP14, LSM3, TLR7, PLA2G4D, MRPL48, CIDEC, DCUN1D5, NAA10, DHRS7, CD200R1, MROH6, PRSS37, RNMT, STRA13, SERTAD1, TLR2, COG6,
COMMD9, SCARB1, REPS1, GAS1, ABHD6, ZMYM2, SLC7A2, ENO1, RADX, TBX20, EDARADD, NAXE, ANKRD33, C16orf54, TATDN1, ABCA3, G2E3, ITGAE, ZNF706, ADAMTS5, LDLRAP1, ARF5, C1QTNF5, CYBC1, KCNJ16,
UPF3A, TMEM106A, TLL2, EFR3B, C8orf33, EVPL, GRM8, USP51, CASKIN2, SLC16A6, HAPLN1, PGAP3, GOLT1A, RCSD1, CNOT11, IQCH, SCRG1, HAPSTR1, PIGA, NEK5, ARHGEF40, ELMO1, AFDN, HSF5, CD72,
PDIK1L, SLC3A2, UBE2D2, NFATC4, ZNF48, PRRG1, SRXN1, PXYLP1, SLC9A1, RAP1GAP, OMG, LMO2, ZNF208, MAGEB5, XIRP2, RALBP1, ALDH3B1, TERB2, NAPG, CIT, TIMM9, HLA-A, CEP162, PALS1, FAT1,
ABHD17A, KCTD15, ZNF771, ELMOD2, AARS1, ATP9A, HSD3B2, SMARCE1, DUS1L, FANCE, FBXW8, RGS19, BFSP1, GHRH, SNX8, AZIN2, SMO, NCOA2, TOPBP1, GFRA4, BTC, ANO4, THRSP, KPNA1, ARRB2,
MSANTD3, LRRC32, BCL2L15, FBXO24, TMIE, MINAR1, ACTRT3, METTL14, UFSP2, TEK, METTL15, SCAPER, ALKBH5, DOK3, PKN1, PELO, SLC44A2, GCGR, ANKRD9, RIT2, TMCC2, KDM2B, GLTPD2, NUDT21, EFCAB7,
ANKRD11, HJV, TP53BP2, POU3F2, TLK2, TLR5, CCDC175, ZFYVE9, CD70, IL21, MRPS18B, ALG2, STIM1, TMPRSS3, STX6, COL14A1, CCDC102A, UBLCP1, MAP7D1, SLC19A1, DOP1B, C20orf173, ITGB5, ACTN2, ZNF711,
CCNA1, SEC31A, ATP6V1E1, MRPL33, CISD2, SACK1F, MYORG, DYNC1I1, B3GNT7, UBQLN2, NCCRP1, NTNG2, ZBTB48, ZNF502, CAMSAP1, MLXIP, NIT2, RFTN1, LOC101929327, GPR157, LY75, CXCR2, SIGLEC8, CDKN2D, ARPC2,
HKDC1, ODF2L, SI, NXF1, VIRMA, BSND, ULK1, COL13A1, BRSK2, PALB2, B4GALNT2, EEF2, SYK, DAP3, LRRC69, PDPK1, AP1AR, ERBB3, CFAP298, METRNL, FOXF1, ACRBP, PPARG, PGK2, IFT22,
ARHGDIB, DEPTOR, ADAM32, SLC51A, SAMD15, PORCN, AFP, SLC38A7, ZFP69, THOP1, ARTN, ATXN2, SYCP2, RAB2B, C12orf71, ITGB4, IDUA, DET1, RHOA, MAP1A, PWWP2B, CISD1, MTERF3, NUTF2, HGS,
TMEM140, LIN7B, DOK4, GLB1L, REG3G, SHLD1, ZFAND1, ATP7B, FXYD3, GARIN2, CNNM2, ANGEL2, C5orf15, LIPT2, MEPCE, TENT4B, TDP2, RASSF3, GHRL, PAM16, ZBTB40, MRPL12, PEX10, HLCS, TK1,
BMP6, HFE, MCRIP2, SNX20, ZFP1, AP3S1, ACOX2, FMR1, ARID5B, TSPAN17, RAD54B, PMS1, CYP4F8, LAMB3, STAT3, ALS2CL, OR52J3, NKIRAS1, USP6NL, CCDC47, JCAD, GALNT12, CA1, SS18L2, KCNIP1,
CD151, FBXO27, CCT8L2, USP53, DBP, APP, C16orf90, RO60, CACNA1S, SLC5A1, TMEM59L, NIT1, INSRR, YIF1A, ABCA7, CC2D1B, ZGRF1, MORF4L1, SGCG, CPLX1, TRIM38, RAD51D, RNF38, MICAL3, ITPR2,
ENTPD2, CLEC4F, CHRNE, POLI, ATXN7L3, LILRB3, FCAMR, MAGEA11, DENND2C, C1orf116, VWA5B1, MTHFD2, KCNH5, SERPINA6, PSORS1C2, CTNNAL1, VPS4A, TMEM9B, BICDL1, DPYSL2, CAPN5, CSNK1D, WRN, RP1, KARS1,
GLS, CTSB, KATNIP, ARL6IP1, LOC728763, MORN2, CNGA1, TYW2, MEN1, TMEM43, ADGRF4, USP25, MPND, CFAP107, TAB1, CA3, GFY, PILRA, PGP, MYO1A, DUSP22, RPS6KL1, CCDC158, ZW10, FITM2,
SMARCC1, GALK1, B4GALNT3, AURKAIP1, CSN3, PAPOLA, SIGLEC1, ZNF2, KPNA4, AGMAT, TREX2, ARFGEF1, KNOP1, EMILIN3, POM121L2, DLX2, IGSF9B, EPS8L3, RNF208, NPHS1, GDNF, REC8, SPINT4, TCF21, PROKR2,
TSSK3, PHOX2B, EID2B, IL17RB, RPAP1, LYSMD2, ALG5, COL20A1, TSHZ1, MOB2, EIF3B, HSPB2, ALX4, GPR63, ATF4, RGS10, RAB37, LARP4B, ECSCR, ENTR1, PCNP, BRD8, NDUFB6, CD2BP2, ST3GAL3,
GJD2, FOXP3, INA, FABP2, PDZK1IP1, RPS20, ZC3H8, RPL35A, UMPS, CARF, GFAP, TRIM26, SAXO2, MCM5, SPACA4, SECISBP2, CDHR3, GAPDHS, CBX3, NAA15, TFCP2, MFAP1, CENPF, PPP2R5B, CTPS2,
DHRS13, FAM89B, SENP1, HOMER3, PNPLA1, PLA2G1B, EPGN, TIMP4, STAMBPL1, RAP1GDS1, TRARG1, PPP1R35, GALNTL5, PANX3, VAMP5, SAMD3, TRMT112, SDCBP, GASK1A, SHISAL2B, BMAL1, SLC1A1, NEIL2, PCDHB2, LPAR3,
TMEM167B, CARMIL2, SEMA4D, VWA2, ZC3H12A, PGAP4, ACTR10, GNA13, RBM38, TTLL10, ARSK, LRRN4, E2F6, DRC3, IQSEC3, COX10, POLM, RPS4Y1, CD302, MPP1, COPRS, MTARC2, OSBPL6, RPF1, OSR2,
WNT2B, OSGEPL1, FKBP3, STN1, CLPSL2, LIN28A, CHSY1, SCNM1, PPP2CB, RWDD3, AMDHD1, CCDC8, CCDC181, SCG3, NSMCE3, LAMC3, XDH, ARHGAP23, TMC2, GDF7, PNPO, AP1S2, SAR1B, EHD1, GLUD1,
SLC43A3, SZT2, NDUFA8, CCDC120, SLC12A3, PPIB, SYNRG, TFB1M, PTPN18, MYCT1, IQGAP3, MED24, UCN, POC1B, DLX3, TAF13, TRIM72, ZNF235, MED18, TOP2A, PRKAR1A, UBE2F, NLRC3, CEP63, RPL18A,
VCP, MRPL34, CATSPER2, ZFAND2A, MRPL39, ABHD11, ZNF729, THAP1, PLXNC1, QDPR, ZNF691, NR1D1, MRPL22, CER1, TRRAP, GPR183, GET3, ZDHHC11, RMP64, OPA3, CFAP221, MFAP3L, PRDM2, NIF3L1, MRPL20,
MORN5, LRG1, MLXIPL, C1orf56, SLC25A45, RNF19B, PNKD, VEGFC, PPP1R3B, NMU, HOXA2, TFPI, RTN2, TBX21, AGAP3, OR1S1, UBE2R2, OCIAD1, TG, XPO4, SMIM19, TAF1D, DLST, MBP, SYT13,
FIGNL1, STK31, OAS3, FAM13C, GIMAP4, HEPACAM2, DFFB, BRD10, TXN, ST3GAL1, IRF6, ATIC, NUP62, ADAMTS14, ABCA5, GDF9, ANKRD27, SLC22A15, GBF1, ZNF598, ASXL2, HSPA14, FAM110B, DUSP10, RAD17,
GLYAT, THADA, GLTP, DBNL, ABCD4, COPS9, MYLK4, RASSF2, HAL, SMC6, TSC22D4, CD36, TYSND1, EBPL, ABCB4, TAS2R16, ARHGAP22, RAB11FIP5, SMCR8, AIF1L, TTBK2, ZBTB18, WDR31, SYT3, TTLL12,
CCL11, TGM6, SMOC1, SH2D4B, GK2, CAT, GNAT1, ZNF18, LIG1, MYO1C, ADAMTSL3, NDST4, OR51T1, FASN, TM2D2, NFAM1, ADORA3, TREH, DPT, EIF1B, BRMS1L, HOXB5, HORMAD1, IDH3G, BOLA3,
ARHGEF2, DTWD2, HCCS, PABPC5, TPP2, ABHD12, ATP2A2, GNG7, MGARP, ADAM21, PLK1, B9D1, CBY2, IL12B, FGF8, MDK, TNRC18, WASHC4, MTHFD1L, POLR2F, KLHDC2, GABARAP, DOCK6, OARD1, MED13L,
IL27, KCNC3, RNF133, KIF2A, GLRX3, PSMD5, SNURF, MPDU1, MIEN1, KLK8, CLK2, AMFR, ABCC5, TNFRSF21, IMP4, LAS1L, IL31RA, SLC12A8, GC, UBA1, TALDO1, E2F7, PAK2, EIF2B3, IL2RG,
CAPNS1, PHLDA2, BIRC3, RNASEH2B, SGCB, OR4D5, MVP, SUB1, PIR, KMT5A, SPMIP9, PNPLA2, CHAT, RWDD2A, HOXC11, FER, TYW3, DCAF6, MMP13, FBRS, UBE2J1, SERPINA3, SLC35G1, PLA2G10, ACCS,
FANCI, FAM120B, TMLHE, B4GALT5, SPATA13, SALL2, NRG4, INSL5, MARCHF11, CEP95, SEPHS1, ABT1, CANT1, MATN1, LRRC72, PROSER1, NOL3, NIPA1, CYB561A3, VEPH1, EMID1, NTF4, ACTA2, PRDX5, MS4A6A,
DNAAF5, NEFH, FBXO32, DNAJC17, GGN, PCTP, AGTRAP, SUGCT, MCC, PFDN4, MAP3K13, TMEM52, TGM1, DLAT, SLC28A2, STK10, PPM1J, AIRE, SLC25A12, ARL1, PUM3, PHF6, TMA16, GLRA4, DENND5A,
PKP1, P2RX5, SPATA20, CYP2E1, HOXA9, RBP2, ST6GALNAC4, CXCL16, SLC9A8, SPATA18, EGLN3, VWF, KLHDC10, DFFA, BUD23, PIK3C3, PDAP1, CCDC42, SPNS2, PLIN3, INO80D, DKK4, ATRX, GBA1, NFXL1,
MAPKAPK5, MTF1, SCNN1G, APAF1, SCAP, CDC25A, SLC30A10, ARRDC3, ARL14, DEGS2, KIF26B, ICA1, PRSS38, RSAD1, MAB21L3, PTP4A1, SWSAP1, DBH, GNAT3, CDAN1, APCS, ESRRB, KCNH2, L2HGDH, CRYBB1,
SLC38A11, GATM, SLC37A4, ZNF394, APBA1, RGP1, CLEC4D, RAB5B, RPL27A, SLC44A3, SEMA6D, PIP4P1, WNK1, HES7, INAVA, EVI2A, SVIL, CREB3L1, NDC1, EFNA3, ADAT2, FAM90A1, ADA, DNAJB4, SYT15,
ERICH3, GBP7, EDA2R, CYP1A2, ITGB1BP2, RASGRF1, EIF3D, REN, KRT76, SMS, SLC38A2, ARID3A, ISG15, LYPLA1, SPATA24, IBTK, TRNT1, MICU3, SSTR5, COX16, ATP5MC1, TCF19, RTF2, NEU2, SRPK3,
ACER2, SERPINB1, MATCAP2, GNPDA2, FAM234A, PRCP, CDCA8, GBE1, TBC1D23, TAF15, POLH, ACKR1, EVA1A, CD209, LRRC75B, SEMA6B, ALMS1, CTR9, APLNR, MAPK6, CA8

Low expression (42):
- PMM2 (phosphomannomutase 2)
- MAF1 (MAF1 negative regulator of RNA polymerase III)
- NDEL1 (nudE neurodevelopment protein 1 like 1)
- ATP6V1F (ATPase H+ transporting V1 subunit F)
- KDM4B (lysine demethylase 4B)
- CNOT10 (CCR4-NOT transcription complex subunit 10)
- SYBU (syntabulin)
- TIMM29 (translocase of inner mitochondrial membrane 29)
- CILK1 (ciliogenesis associated kinase 1)
- DCAF13 (DDB1 and CUL4 associated factor 13)
- GOLGA2 (golgin A2)
- SLC38A10 (solute carrier family 38 member 10)
- NDUFS4 (NADH:ubiquinone oxidoreductase subunit S4)
- ZNF397 (zinc finger protein 397)
- TSNAX (translin associated factor X)
- APPL2 (adaptor protein, phosphotyrosine interacting with PH domain and leucine zipper 2)
- COQ8A (coenzyme Q8A)
- MAP4K1 (mitogen-activated protein kinase kinase kinase kinase 1)
- MAST3 (microtubule associated serine/threonine kinase 3)
- LACC1 (laccase domain multifunctional purine nucleosidase 1)
- LY6G6C (lymphocyte antigen 6 family member G6C)
- NRARP (NOTCH regulated ankyrin repeat protein)
- RSBN1 (round spermatid basic protein 1)
- RTL6 (retrotransposon Gag like 6)
- DGKZ (diacylglycerol kinase zeta)
- IDE (insulin degrading enzyme)
- ALDH6A1 (aldehyde dehydrogenase 6 family member A1)
- EVC (EvC ciliary complex subunit 1)
- SETX (senataxin)
- C7 (complement C7)
- ZFP3 (ZFP3 zinc finger protein)
- CFAP96 (cilia and flagella associated protein 96)
- REC114 (REC114 meiotic recombination protein)
- RAMP2 (receptor activity modifying protein 2)
- ZFP28 (ZFP28 zinc finger protein)
- EXOSC10 (exosome component 10)
- FNDC8 (fibronectin type III domain containing 8)
- UTP15 (UTP15 small subunit processome component)
- OTUD4 (OTU deubiquitinase 4)
- HNMT (histamine N-methyltransferase)
- TFCP2L1 (transcription factor CP2 like 1)
- DNM2 (dynamin 2)
